Organism: Homo sapiens
Source: Harmonizome dataset GO Biological Process Annotations 2025
Set type: biological process
Association: gene-biological process associations from curated gene annotations
Measurement: association by literature curation

Genes (21):
SUPT7L SKP1 HNRNPU PGR FAM76B SUN2 ARL2BP TAF8 SYNE1 MORC3 BARD1 PARK7 SP100 BBS4 PML ARL2 TAF3 RANGAP1 SUN1 CHCHD10 TOPORS

Set: maintenance of protein location in nucleus
Any process in which a protein is maintained in the nucleus and prevented from moving elsewhere. These include sequestration within the nucleus, protein stabilization to prevent transport elsewhere and the active retrieval of proteins that escape the nucleus. (Gene Ontology, GO_0051457)
Link: http://amigo.geneontology.org/amigo/term/GO:0051457
